# ectopic thalamus

Organism: Mus musculus
Source: Mouse Genome Informatics, Mammalian Phenotype annotations of single-gene genotypes

abnormal position of the thalamus

Genes whose perturbation gives this phenotype (1):
- Epha4 (Eph receptor A4): Epha4<tm6Kln>/Epha4<tm6Kln> PMID:16102535; Epha4<tm5Kln>/Epha4<tm5Kln> PMID:16102535; Epha4<tm1Kldr>/Epha4<tm1Kldr> PMID:16102535

Identifier: MP:0020529
Parent terms: is a abnormal thalamus morphology
